# Lung_Dauer05_200genes

Organism: Homo sapiens
Source: GeneSigDB
Tissue: Lung
Study organism: Human
Platform: affy_U133A
Source paper: PMID 15735721, SuppTable1a1

Supplementary Table 1a. Top genes with 1.5 fold change up

Genes (195):
ABCA1 ADM AGT AGTPBP1 AKAP12 AMOTL2 ANGPTL4 ASAP2 ATF3 ATP2B4 ATP5MC2 BACH1 BCL2A1 BCL3 BCL6 BMAL2 C1R C1S C3 C3orf52 CAPN15 CASP4 CCL2 CDC37L1 CEACAM1
CEBPD CEMIP CEMIP2 CHD1 CHD7 CHST11 CHST15 CITED2 CLIP1 CLMN COL5A1 CPM CTSB CTSL CXCL2 CYP26B1 DAPK3 DDX21 DICER1 DPYD DUSP1 DUSP5 EFNA1 EFNB2 EGFR
ELF3 ELL2 EPAS1 ETS2 FEM1C FERMT2 FGA FGB FGG FLNB FLRT3 FOSL1 FOSL2 G0S2 GADD45B GATA6 GFPT2 GK GPRC5A GPX4 GRAMD4 GRB10 GRIN1 GRPEL1 HCAR3
HEG1 HIC2 HK1 HK2 HRH1 ICAM1 IGFBP1 IL1R1 IL4R IL6R IRF1 ITK JAK2 JUN JUNB KDM7A KDSR KLF4 LAMA3 LARP4 LBH LBP LDLR LOXL2 LPCAT1
LYN MAFK MAP2K3 MBNL2 MYC MYL10 NAMPT NDRG1 NFIL3 NNMT NPC1 NR1D1 NUP58 PALM2AKAP2 PDLIM7 PELI2 PFKFB3 PITPNC1 PLAGL1 PLAU PLAUR PLEC PLIN3 PLOD2 PLPP3
PMAIP1 PNP PPIF PPP1R15A PPP3R1 PRRC2C PTPRF RAB27A RARRES1 RBMS1 RCOR1 RMND5A RND3 SAA2 SAMD4A SAT1 SBNO2 SDC4 SERPINA3 SERPINB1 SERPINB3 SERPINB4 SERPINB9 SERPINE1 SERPINE2
SERTAD2 SFN SGK1 SLC19A3 SLC25A37 SLC2A14 SLC2A3 SLC39A8 SLC4A7 SLC7A1 SOCS3 SOD2 SOWAHC SPIDR SPSB1 STAT2 STAT3 STK17A STOM TEAD4 TFPI2 THBD THBS1 TIAM1 TIPARP
TMEM184B TNFAIP8 TNFRSF12A TNPO1 TOP1 TRAF4 TRIB1 TRIO TUFT1 UGCG USP12 VLDLR WEE1 WSB1 YBX3 ZBTB10 ZC3H12A ZFHX3 ZFP36 ZYX
